# myopathy with myalgia, increased serum creatine kinase, and with or without episodic rhabdomyolysis 2

Organism: Xenopus laevis
Source: Alliance of Genome Resources disease annotations
Evidence codes: IEA electronic annotation

A muscular disease characterized by myalgia, muscle cramps, exercise intolerance, and increased serum creatine kinase with onset between the first and fourth decades of life that has material basis in heterozygous mutation in the DTNA gene on chromosome 18q12.

Associated genes (2):
- dtna.L (dystrobrevin alpha L homeolog): implicated via orthology, IEA based on DTNA (Hsa)
- dtna.S (dystrobrevin alpha S homeolog): implicated via orthology, IEA based on DTNA (Hsa)

Identifier: DOID:0061184
Synonyms: MMCKR2
Parent terms: is a autosomal dominant disease; is a Myopathy with myalgia, increased serum creatine kinase, and with or without episodic rhabdomyolysis
